# babesiosis

Organism: Homo sapiens
Source: Rat Genome Database disease ontology annotations
Evidence codes: IEP expression pattern

A parasitic protozoa infectious disease that has symptom mild fevers and has symptom anemia described as malaria-like symptoms caused by a protozoan of genus Babesia, which reproduce in red blood cells and cause hemolytic anemia. They are transmitted by Ixodid ticks or by blood transfusion. Babesiosis is a zoonotic disease.

Genes annotated directly (1):
- PECAM1 (platelet and endothelial cell adhesion molecule 1): IEP PMID:25539588

Identifier: DOID:9643
Synonyms: Babesia Parasite Infection; babesia parasite infections; Babesiases; Babesiasis; Babesioses; Human Babesioses
Parent terms: is a Tick-Borne Diseases; is a Protozoan Infections, Animal
